Organism: Homo sapiens
Source: Enrichr library BioPlex 2017
Set type: proteins that physically interact with the named protein or belong to its complex
Resource: http://bioplex.hms.harvard.edu/

Genes (18):
- TAFA4 (TAFA chemokine like family member 4)
- CRTAP (cartilage associated protein)
- MTMR7 (myotubularin related protein 7)
- SERPINA5 (serpin family A member 5)
- CTAGE6 (CTAGE family member 6)
- SRPRB (SRP receptor subunit beta)
- SLC39A5 (solute carrier family 39 member 5)
- ANO6 (anoctamin 6)
- FAM167A (family with sequence similarity 167 member A)
- VNN2 (vanin 2)
- SERPINA10 (serpin family A member 10)
- GABRE (gamma-aminobutyric acid type A receptor subunit epsilon)
- HAO2 (hydroxyacid oxidase 2)
- SERPINA7 (serpin family A member 7)
- SERPINA12 (serpin family A member 12)
- MIA2 (MIA SH3 domain ER export factor 2)
- SIGLEC12 (sialic acid binding Ig like lectin 12)
- MARCHF5 (membrane associated ring-CH-type finger 5)

Gene set: MIA3
